cytosolic ribosome
Mus musculus, Gene Ontology annotations

A ribosome located in the cytosol.

Identifier: GO:0022626
Parent terms: is a ribosome; part of cytosol
Child terms with annotated genes: cytosolic large ribosomal subunit (59); cytosolic small ribosomal subunit (36)
Aspect: cellular component
Evidence codes: IBA biological aspect of ancestor; IDA direct assay; IEA electronic annotation; IGI genetic interaction; ISO sequence orthology; ISS sequence or structural similarity

Genes annotated directly (24):
- Apod (apolipoprotein D): located in, ISS; ISO
- Eif2ak4 (eukaryotic translation initiation factor 2 alpha kinase 4): located in, ISS PMID:1739968
- Fau (FAU ubiquitin like and ribosomal protein S30 fusion): is active in, IBA | located in, ISO | part of, IEA
- Hbs1l (Hbs1-like (S. cerevisiae)): is active in, ISO
- Isg15 (ISG15 ubiquitin-like modifier): is active in, IBA
- Pelo (pelota mRNA surveillance and ribosome rescue factor): is active in, IBA; IEA; ISO
- Repin1 (replication initiator 1): located in, IDA PMID:20727851
- Riok3 (RIO kinase 3): is active in, ISS; IEA; ISO
- Rnf10 (ring finger protein 10): is active in, ISS; ISO
- Rpl23 (ribosomal protein L23): located in, ISO; ISO PMID:11124519 | part of, IEA
- Rpl24 (ribosomal protein L24): is active in, ISO | located in, ISO; IEA | part of, IEA
- Rpl27a (ribosomal protein L27A): located in, IGI with SGD:S000006437 PMID:2643099; ISO
- Rpl29 (ribosomal protein L29): located in, IDA PMID:17195189; ISO
- Rpl3 (ribosomal protein L3): is active in, IEA; ISO | located in, ISO
- Rps19 (ribosomal protein S19): located in, IEA; ISO
- Rps20 (ribosomal protein S20): located in, IEA; ISO
- Rps24 (ribosomal protein S24): located in, IEA; ISO
- Rps27a (ribosomal protein S27A): is active in, IBA | located in, ISO | part of, IEA
- Rps6 (ribosomal protein S6): is active in, ISO | located in, ISO
- Rps7 (ribosomal protein S7): is active in, ISO | located in, ISO | part of, IEA
- Uba52 (ubiquitin A-52 residue ribosomal protein fusion product 1): is active in, IBA; ISO | located in, ISO
- Ubb (ubiquitin B): is active in, IBA
- Ubc (ubiquitin C): is active in, IBA
- Zfp598 (zinc finger protein 598): is active in, ISO

Genes annotated directly: located in, ISO | part of, IEA (32):
Rpl11 Rpl12 Rpl13 Rpl13a Rpl14 Rpl18 Rpl18a Rpl19 Rpl22 Rpl27 Rpl28 Rpl30 Rpl31 Rpl32 Rpl34 Rpl35a Rpl37 Rpl38 Rpl4 Rpl6 Rpl7a Rpl8 Rps13 Rps14 Rps15a
Rps18 Rps25 Rps3 Rps3a1 Rps4x Rps8 Rps9

Genes annotated directly: located in, ISO (23):
Gm6133 Ppargc1a Rpl10 Rpl10a Rpl17 Rpl21 Rpl26 Rpl27rt Rpl35 Rpl36 Rpl36a Rpl37a Rpl39 Rpl5 Rpl7 Rpl9 Rplp0 Rplp1 Rplp1rt Rps12 Rps2 Rps27 Rpsa

Genes annotated directly: located in, IEA (4):
- Mrpl23 (mitochondrial ribosomal protein L23)
- Rps26 (ribosomal protein S26)
- Rps28 (ribosomal protein S28)
- Rps29 (ribosomal protein S29)

Genes annotated directly: is active in, IEA; ISO (12):
- Gcn1 (GCN1 activator of EIF2AK4)
- Abce1 (ATP-binding cassette, sub-family E member 1)
- Etf1 (eukaryotic translation termination factor 1)
- Eef1a1 (eukaryotic translation elongation factor 1 alpha 1)
- Usp10 (ubiquitin specific peptidase 10)
- Ltn1 (listerin E3 ubiquitin protein ligase 1)
- Rnf14 (ring finger protein 14)
- Gspt1 (G1 to S phase transition 1)
- Ascc3 (activating signal cointegrator 1 complex subunit 3)
- Rnf25 (ring finger protein 25)
- Nemf (nuclear export mediator factor)
- Ascc2 (activating signal cointegrator 1 complex subunit 2)

Genes annotated directly: located in, IEA; ISO | part of, IEA (10):
Rps5, Rps16, Rps17, Rps15, Rpl15, Rps10, Rps23, Rps21, Rps11, Rpl23a

Further genes annotated to more specific terms (14):
Ddx3x, Dhx29, Gm6525, Larp4, Rpl10l, Rpl32-ps1, Rpl39l, Rpl3l, Rpl41, Rpl7l1, Rplp2, Rps27l, Tifab, Zcchc17
